Transcription factor: BORCS8-MEF2B (BORCS8-MEF2B readthrough)
Species: Homo sapiens
Database: ChEA3 tissue library, circulatory
Content: genes co-expressed with the factor in samples of this tissue

Co-expressed genes (300):
ZNF837 ARMC7 PEX14 MOSPD3 ABHD16B GLI4 ATG4B SIRT6 SLC45A1 UBALD1 TUBG2 PRR7 CCDC106 ZDHHC12 NAA80 TMEM86B CFAP184 ASIC3 ADAT3 TMEM161A ABHD8 CPTP ZNF446 CCDC183 TMUB1
GPR137 TMEM187 ZNF580 URAHP KLHL17 CYSRT1 ZNF628 ZNF653 SOX15 ANKRD23 COL11A2 SLC9A5 MRPL38 NDUFS8 PEX11G HYAL3 REEP6 TMEM177 PPM1J GPS1 SHARPIN RELL2 PORCN CCDC137 FRS3
UCN ZNHIT2 SNORC ZGLP1 JMJD7 MIR1199 SDF4 TMEM54 KPTN ENKD1 CCDC124 RBM42 NDOR1 SAMD10 CBARP VPS37D ELFN2 RHBDL1 GDF1 FAM131C RHBDD3 POLR2E MCAT NAT14 U47924.6
R3HDM4 PPCDC CEP131 MRPL4 FAM53A SLC25A39 DNASE1L2 TPRN TAB1 ESS2 MAP1LC3A SLC66A1 ZNF775 FBF1 ALKBH4 KAT2A SELENOO RGS19 TMEM259 TRABD C19orf47 C1orf159 RP4-669L17.8 ATP5F1D TRADD
MAP3K10 COMTD1 ZNF865 MED25 RFNG TRIP10 RP4-583P15.15 LMTK3 MAP7D1 GFER CFAP410 ARHGAP39 LRRC20 VPS9D1 SH3GL1P3 FDX2 TAFAZZIN SNRNP70 C1QTNF12 CHMP6 DECR2 ETV2 SDHAF1 PUSL1 RNF208
RP11-34P13.15 SSH3 AC112497.1 GAS2L1 PIGZ C6orf136 NME4 IKBKG NMRAL1 MLST8 CBX8 LPAR2 MGAT5B CLPP ZBTB48 ZGPAT PCSK4 STUB1 KIFC2 NUBP2 KLF16 TEPSIN FAM229A TBC1D25 IDH3G
SPHK2 SYNGR2 MYPOP FLYWCH2 TEX264 HSD17B1P1 THAP7 OGFOD3 DOHH SH2B2 BCAT2 KIF12 SH3GLB2 COASY TMEM222 OXLD1 DNAAF19 INPP5J DUSP8P5 ALKBH6 ZNF707 HSD17B1 FASTK SLX9 ABCF3
FBXL8 PRICKLE3 MPND ALOX12 ENDOG SRC WASH7P DUS1L CARD9 RABGGTA BAD HCN3 COMMD5 PAOX LRFN4 CCDC22 DDRGK1 NME3 ZNF768 GAMT FDXR NSMF TSNAXIP1 RNF126 ZNF575
SCAMP4 FO538757.1 FAM174C FAM50A JMJD8 MCOLN1 FAM110A CACNB1 ALDH4A1 TRIM74 DAGLA DGCR6L GNB2 PMVK FBXW9 TMEM175 DXO SIRT7 RHOT2 ZNF777 FAAP20 HCFC1R1 G6PC3 CDPF1 TMEM11
CFAP119 TRIP6 CTXN1 PAK4 DNAJC30 ZNF408 CENPT MEN1 TBC1D17 PLPPR3 ECE2 MACROD1 PIP5KL1 KCTD17 C11orf68 REXO4 PPP1R35 SLC25A35 SPATA20 SGTA MRPL12 KATNB1 ZNF524 RTL8A ZBTB45
AP5Z1 INCA1 CMTM1 PPP1R16A METTL25B QTRT1 SCNN1D ZNF579 ZFPL1 DUX4L50 TMEM240 CSNK1D RP11-274B21.4 ST3GAL3 HGS AC002398.9 ZFTRAF1 POLRMT SLC75A1 C17orf100 ANTKMT SPATA2L EFNA3 IQCE SLC4A11
ARAF NAT9 B3GALT6 B9D1 SPINDOC MED16 NADK ANO7 PRKRIP1 ISOC2 SCO2 NEURL4 STARD3 ST6GALNAC4 SMIM29 ELMO3 FZR1 THAP4 ROGDI RNF166 FBXO17 SNX8 TSEN34 ALG1L6P SPATC1L
